# GO0032324 molybdopterin cofactor biosynthetic process

Organism: Homo sapiens
Source: miEAA, miRWalk GO mature

microRNAs (5):
- hsa-let-7b-5p
- hsa-miR-222-3p
- hsa-miR-320a-3p
- hsa-miR-335-5p
- hsa-miR-7-5p
